# congenital dyserythropoietic anemia

Organism: Homo sapiens
Source: Rat Genome Database disease ontology annotations
Evidence codes: EXP inferred from experiment; IAGP association of genotype and phenotype; ISS sequence or structural similarity

A congenital hemolytic anemia characterized by ineffective erythropoiesis, and resulting from a decrease in the number of red blood cells (RBCs) in the body and a less than normal quantity of hemoglobin in the blood.

Genes annotated directly (10):
- CDAN1 (codanin 1): EXP from CTD; IAGP PMID:16098079
- CDIN1 (CDAN1 interacting nuclease 1): EXP from CTD
- DIAPH3 (diaphanous related formin 3): ISS from MouseDO
- IRAK4 (interleukin 1 receptor associated kinase 4): IAGP from ClinVar PMID:25741868
- KIF23 (kinesin family member 23): EXP from CTD
- KLF1 (KLF transcription factor 1): EXP from CTD
- MAN2A1 (mannosidase alpha class 2A member 1): ISS from MouseDO
- SEC23B (SEC23 homolog B, COPII component): EXP from CTD PMID:19561605; IAGP from ClinVar PMID:19561605
- UBE2Q2 (ubiquitin conjugating enzyme E2 Q2): IAGP from ClinVar PMID:25741868
- VPS4A (vacuolar protein sorting 4 homolog A): IAGP from ClinVar PMID:25741868

Further genes annotated to more specific terms (7):
COX4I2 GATA1 GCDH LOC130063673 LPIN2 RACGAP1 ZRSR2

Identifier: DOID:1338
Synonyms: Congenital Dyserythropoietic Anemias; congenital dyshaematopoietic anaemia
Parent terms: is a congenital hemolytic anemia
Child terms with annotated genes: congenital dyserythropoietic anemia type IIIb (1); congenital dyserythropoietic anemia type IVb (1); Majeed syndrome (1); congenital dyserythropoietic anemia type I (2); congenital dyserythropoietic anemia type IIIa (1); congenital dyserythropoietic anemia type IVa (3); congenital dyserythropoietic anemia type II (1); X-Linked Thrombocytopenia, with or without Dyserythropoietic Anemia (2); Exocrine Pancreatic Insufficiency, Dyserythropoietic Anemia, and Calvarial Hyperostosis (1)
